# negative regulation of mitochondrial membrane potential

Organism: Homo sapiens
Source: Harmonizome dataset GO Biological Process Annotations 2023
Set type: biological process
Association: gene-biological process associations from curated gene annotations
Measurement: association by literature curation

Any process that stops, prevents, or reduces the frequency, rate or extent of establishment or extent of a mitochondrial membrane potential, the electric potential existing across any mitochondrial membrane arising from charges in the membrane itself and from the charges present in the media on either side of the membrane. (Gene Ontology, GO_0010917)

Genes (8):
- ARL6IP5 (ARF like GTPase 6 interacting protein 5)
- BAX (BCL2 associated X, apoptosis regulator)
- HEBP2 (heme binding protein 2)
- MAPT (microtubule associated protein tau)
- PIP5KL1 (phosphatidylinositol-4-phosphate 5-kinase like 1)
- PMAIP1 (phorbol-12-myristate-13-acetate-induced protein 1)
- PRELID1 (PRELI domain containing 1)
- RNF122 (ring finger protein 122)

Link: http://amigo.geneontology.org/amigo/term/GO_0010917
